# Diacylglycerol O-acyltransferase 2 family (DGAT2)

Organism: Homo sapiens
Source: HGNC gene groups

Members (8):
AWAT1, AWAT2, DGAT2, DGAT2L6, DGAT2L7P, MOGAT1, MOGAT2, MOGAT3

Identifier: HGNC group 1235
